# regulation of male gonad development

Organism: Homo sapiens
Source: Harmonizome dataset GO Biological Process Annotations 2025
Set type: biological process
Association: gene-biological process associations from curated gene annotations
Measurement: association by literature curation

Any process that modulates the frequency, rate or extent of male gonad development. (Gene Ontology, GO_2000018)

Genes (7):
- CITED2 (Cbp/p300 interacting transactivator with ED-rich tail 2)
- DHX37 (DEAH-box helicase 37)
- NR5A1 (nuclear receptor subfamily 5 group A member 1)
- SOX9 (SRY-box transcription factor 9)
- SRY (sex determining region Y)
- WNT4 (Wnt family member 4)
- WT1 (WT1 transcription factor)

Link: http://amigo.geneontology.org/amigo/term/GO:2000018
